Organism: Homo sapiens
Source: Enrichr library ProteomicsDB 2020
Set type: proteins with high abundance in a cell line or tissue by mass spectrometry
Resource: https://www.proteomicsdb.org/

Genes (422):
ABCA13, ABCB10, ABHD11, ACAT1, ACO2, ACOT1, ACOT9, ACSL3, ACSL4, ACTBL2, ADAT1, AGAP2, AHDC1, AIFM1, AK4, ALCAM, ALDH18A1, ALDH1B1, ALDH1L1, ALDH1L2, ALDH2, ALDH3B1, ANTXR2, ANXA11, ANXA2,
APMAP, APOH, ARHGAP39, ARL6IP5, ARMC10, ASPDH, ASPH, ATL3, ATP12A, ATP1B3, ATP2B4, ATP5F1A, ATP5F1B, ATP5PO, ATP6AP2, AXL, AZI2, BARD1, BCOR, BPHL, BSG, C8orf82, C9orf43, CALR, CALU,
CANX, CAPG, CARS2, CASZ1, CBFA2T2, CCDC126, CCDC47, CD109, CD44, CD68, CD99, CDCP1, CEP112, CFL2, CHD6, CHP1, CHPF, CHPF2, CKAP4, CMTM7, COL6A1, COX11, COX19, COX20, COX5A,
CPA4, CPAP, CPD, CPNE2, CPNE3, CPOX, CRBN, CS, CSPP1, CTHRC1, CTNNAL1, CTSA, CTSD, CTSZ, CYB5R1, CYB5R3, CYCS, DCBLD2, DCUN1D4, DECR1, DHRSX, DLD, DNAJC10, ECE1, ECHDC3,
ECHS1, ECI2, EGFR, EMP3, ENG, ENO3, EPC1, ERCC6, ERO1A, ESYT1, ESYT2, ETFA, ETFB, EVI5, FAAH2, FAAP100, FAHD1, FAM3A, FAM3C, FBXO11, FCER1G, FKBP14, FKBP9, FLNC, FNDC3B,
FOXK1, FUCA2, FYCO1, GALK1, GALNT10, GALNT2, GALNT5, GANAB, GBA1, GFM1, GFM2, GGT7, GLB1, GLIPR1, GLS, GLUD1, GNB1, GNB2, GNS, GOLIM4, GPC6, GPX8, GRPEL1, GSTK1, GSTM4,
GTF2IRD1, GTPBP6, GXYLT1, H6PD, HAPLN1, HIBADH, HK1, HSD17B10, HSP90B1, HSPA9, HSPB1, HSPB6, HSPD1, IARS2, ICAM1, IKBIP, IL1RAP, ISOC2, ITGA1, ITGA2, ITGA3, ITGAV, ITGB1, ITGB5, ITGB8,
KATNB1, KDM6A, KHSRP, KIAA0319L, KPNA3, KTN1, LAMP1, LAMP2, LARP6, LATS1, LETM1, LIN7C, LMAN1, LMAN2, LMNA, LMTK2, LONP1, LPCAT1, LPCAT4, LRP10, LRPAP1, LRPPRC, LRRC59, LRRK1, LYPLAL1,
LYRM4, LYST, LZTFL1, MACROD1, MAN1B1, MAN2A1, MANSC1, MBNL2, MBOAT7, MCAM, MDH2, ME2, ME3, MELTF, MFSD1, MGAT1, MGAT2, MGAT4B, MIMS2, MMP14, MMUT, MOGS, MSH5, MSRB2, MT-CO2,
MTCH2, MTHFD1L, MXRA7, MYOF, NAGLU, NAMPT, NAXE, NCEH1, NCLN, NCSTN, NDEL1, NENF, NFU1, NHERF2, NIPSNAP2, NME6, NMT2, NNT, NPC1, NPC2, NPTN, NR2F2, NRP1, NRP2, NT5DC3,
NT5E, NUBPL, NUDT19, NUDT21, NUP155, OAT, OPA1, P3H2, P3H3, P3H4, P4HB, P4HTM, PCK2, PCYOX1, PDE12, PDIA3, PDIA4, PDIA6, PDP1, PDPR, PGRMC1, PGRMC2, PHF12, PHF21A, PI4K2A,
PI4K2B, PISD, PITRM1, PLAU, PLBD2, PLD1, PLD3, PLOD1, PLOD3, PLP2, PLXNA1, PLXNA2, PLXNA3, PMS1, PNPLA8, PNPT1, POFUT1, POLI, PON2, POR, PPA2, PPIF, PPOX, PRAF2, PRDX3,
PRDX4, PRKDC, PROCR, PROX1, PTBP1, PTCD1, PTRH1, PVR, PYCR2, RAB10, RAB14, RAB18, RAB29, RAB2A, RAB39A, RAB5C, RAB7A, RALA, RCN3, RDH13, REEP5, REST, RETSAT, RGL2, RHOC,
RMND1, RNF149, RRAS, RTN4, S100A4, SCCPDH, SCO1, SCPEP1, SDF4, SEMA4C, SENP6, SEPTIN11, SERPINE1, SETD1B, SFPQ, SFXN1, SFXN3, SGSH, SHMT2, SHQ1, SIK2, SIL1, SLC12A9, SLC25A13, SLC25A24,
SLC25A3, SLC25A40, SLC25A6, SLC2A1, SLC52A2, SLIRP, SND1, SNX14, SOD2, SPTBN2, SREBF2, SRI, SS18L2, SSBP1, SSR1, SSR4, STARD13, STC2, STMN3, SUCLG1, SUMF2, SUPV3L1, SYPL1, TACO1, TBC1D8B,
TBL2, TBX3, TFRC, TGM2, THAP2, TIMM22, TIMM50, TIMP2, TK2, TMCO1, TMED10, TMED4, TMED9, TMEM223, TMEM50A, TMEM68, TMX1, TMX3, TNRC18, TNRC6C, TOMM70, TPP1, TRANK1, TRAP1, TRERF1,
TRMT2B, TRMT5, TRUB2, TTC21B, TUT4, UFSP2, UGGT2, UGT8, USP40, UTS2, VAMP3, VAMP4, VDAC1, VDAC2, VMA21, VMA22, VPS13B, VPS13D, XRCC5, ZBTB2, ZFPL1, ZNF219

Gene list: Lung HOP-92 BTO:0004085 P003364
